nucleosome organization
Candida albicans SC5314, Gene Ontology annotations

A process that is carried out at the cellular level which results in the assembly, arrangement of constituent parts, or disassembly of one or more nucleosomes.

Identifier: GO:0034728
Synonyms: nucleosome organisation
Parent terms: is a chromatin remodeling; is a protein-DNA complex organization
Child terms with annotated genes: nucleosome assembly (8); nucleosome disassembly (2)
Aspect: biological process
Evidence codes: IBA biological aspect of ancestor; IEA electronic annotation; IMP mutant phenotype

Genes annotated directly (5):
- CAALFM_C103360WA (chromatin-remodeling ATPase): involved in, IBA
- POB3 (FACT complex subunit): acts upstream of or within, IEA
- HIR1 (Hir1p): acts upstream of or within, IMP PMID:34289370
- SPT6 (chromatin-remodeling histone chaperone): involved in, IBA
- CDC68 (chromatin-remodeling protein): acts upstream of or within, IEA

Further genes annotated to more specific terms (8):
ASF1, CAALFM_C307630CA, CAALFM_C504640CA, CAC1, CAC2, HHF1, HHO1, NAP1
